In CALM AF10 leukemic mouse model different subpopulations
Homo sapiens, Enrichr library Enrichr Users Contributed Lists 2020

Set type: gene lists contributed by users
Resource: https://maayanlab.cloud/Enrichr

Genes (57):
ANXA5 ANKRD10 ALAD ARAP1 AHCY AP2A2 ABHD5 ABHD11 APLP2 AGPAT2 ALPK1 APP ABCE1 ADIPOR1 ALDH3A2 ARFGEF1 ABTB1 ALCAM ALDH3B1 ANXA11 ADD3 ARHGAP9 AOAH ARAP2 ABCA9
ACE ARID3A ABCD2 ARAP3 ARL8A ANO6 ANXA1 ACSL1 ALOX5AP ACVRL1 ADPGK APAF1 ACTN1 ACER3 APOBEC1 ADAM19 AMPD3 ADAM8 ANTXR2 ADRB2 ARHGEF12 ARHGAP30 APOBR APH1B ACAP2
ALOX5 AGL AGAP1 ANO10 AKNA ABCA13 ABCC5
